# MTERF3 (mitochondrial transcription termination factor 3)

Organism: Homo sapiens
Source: ChEA3 tissue library, prostate
Content: genes co-expressed with the factor in samples of this tissue

Co-expressed genes (300):
INTS13, CHCHD1, NME2, ZWINT, PTDSS1, CCT4, DNAJC9, CDKN3, ATP5PF, LSM1, VDAC2, POLR1C, DCAF13, CSTF2T, BRMS1, ADO, BUB1, KDELR2, PRELID1, TRMT5, CISD1, TOP1MT, EIF3H, SRPK1, CUL2,
EIF5, MRPL39, RAD18, EIF2S1, RAD21, NUDCD1, COMMD5, PFDN1, RRP36, CSTF2, TRMT112, CHCHD4, RAD54B, RPP40, SAR1A, PHB1, SNRPB2, NAE1, ANXA7, ADK, TOMM70, RRS1, NDUFA11, CDC37, RAB8A,
PPA1, NUP85, C18ORF21, RAN, GRPEL2, BUB3, NCAPH, ICMT, GPX8, MIS18A, SKP2, PPIF, CA5BP1, NME1, SEC24C, ECD, CTNNBL1, FBXO5, ERCC6L, WDCP, POC5, SNRPC, CHRAC1, DNAAF3, TIMM9,
FOXA2, NOL11, RPL36AL, HGH1, FTSJ3, COX16, TMEM70, TRMT10C, PWP1, ATP5MC1, PSMD2, UTP18, EXOSC4, FUT8, CLCN4, DRAP1, MRPL58, GBX2, ENY2, FANCM, ARMC1, DDIAS, AP3M1, SART1, RINT1,
STRA13, RPS17, EIF3G, EEF1E1, CDC27, CNIH1, INHBB, UXS1, DPF3, PSMA2, DDX41, RBM22, CBX1, OSGIN2, PRPF31, BORCS8-MEF2B, DDX39A, BUB1B, FANCB, CPSF3, ALG3, BOD1, PSMD1, SNRPD1, SNAPC1,
CYC1, DSCC1, CABLES2, EZH2, MRPL13, H2AX, PPIL1, ERGIC2, KPNA2, DDX50, BUD23, INTS8, MRPL43, UQCRB, TBC1D31, NIFK, TRMT6, RBIS, CLP1, LTV1, DNAJC11, CIP2A, WDR75, H2BC12, PUF60,
CYRIB, PSMD12, SUPV3L1, SLC25A39, PSMG2, CENPB, ERH, FOSL1, PPAN, CENPI, ZBTB9, MRPL11, BRIX1, NDUFB9, KNSTRN, PRR11, TMEM126B, TOMM34, ACTL6A, IGF2BP2, KIFBP, DTD1, MRPS16, IPO5, MRPL21,
VEPH1, ABHD5, CHCHD3, NHP2, FH, NRSN2, CCDC43, EIF4A3, PSMG1, SCAMP3, PIGU, GGH, GORASP2, SOCS4, NTSR1, MTNAP1, NRBF2, OXTR, TRIAP1, SLC35B1, TIMMDC1, LSM3, PCNA, DUSP12, PSMF1,
LIN9, IFTAP, ANLN, SRGN, DAD1, CIT, CFAP20, MSL3B, TOMM6, METTL13, RPP21, SLC25A5, GNPNAT1, POLR2G, FKBP3, CKLF, NEIL3, RTRAF, TTK, NDC80, LSM2, ASF1B, PBDC1, NEDD8, H2BC7,
PNO1, PDAP1, RAB5IF, SUMO2, MKKS, INTS2, ZW10, WDR43, NOP16, BABAM1, DOHH, TMEM203, CGRRF1, SMG8, SLC25A19, RRP9, BCS1L, TTC1, ZNF823, DIMT1, ATP5PO, ASAP1, MED21, EMC7, TROAP,
TSN, NSF, OLA1, ZNF281, AHSA1, MOCS2, PHF5A, GPN3, MKS1, NDUFS8, AAR2, SEC13, ARHGAP11A, DCK, MUC7, PSMD14, ADCK5, WDR36, TSFM, SLC38A12, CCT5, H2AC12, MRPS7, MRPL10, TIMM8A,
RFC4, TIMM44, DECR1, COQ2, RPS11, NOL7, TFAM, C8orf76, RHNO1, DCTPP1, DNA2, PSMB1, MRPL27, MRPS34, PDIA6, FARSA, ARMC7, FBN2, NDUFB10, DTYMK, DCAF4, OPA1, RPS5, C19orf53, MRPL16
